Leydig cell differentiation
Homo sapiens, miEAA, miRPathDB GO Biological process mature

microRNAs (11):
hsa-miR-101-3p, hsa-miR-143-3p, hsa-miR-3148, hsa-miR-3153, hsa-miR-34a-5p, hsa-miR-34c-5p, hsa-miR-424-5p, hsa-miR-630, hsa-miR-6733-5p, hsa-miR-6739-5p, hsa-miR-96-5p
